Organism: Xenopus tropicalis
Source: Gene Ontology annotations
Aspect: biological process
Evidence codes: IEA electronic annotation

Genes annotated directly (2):
- dnajc13 (DnaJ heat shock protein family (Hsp40) member C13): acts upstream of or within, IEA
- map2k1 (mitogen-activated protein kinase kinase 1): acts upstream of or within, IEA

Further genes annotated to more specific terms (6):
ezr, msn, nf2, LOC100485014, rdx, wdr81

GO term: regulation of early endosome to late endosome transport
Any process that modulates the frequency, rate or extent of early endosome to late endosome transport.
Identifier: GO:2000641
Parent terms: is a regulation of intracellular transport; is a regulation of vesicle-mediated transport
Regulates: regulates early endosome to late endosome transport
Child terms with annotated genes: positive regulation of early endosome to late endosome transport (6)
